Organism: Homo sapiens
Source: DISEASES (Jensen lab), knowledge channel; confidence from 1 to 5

Genes annotated directly (1):
- SERPINA1 (serpin family A member 1): confidence 5, MedlinePlus

Further genes annotated to more specific terms (5):
- B2M (beta-2-microglobulin)
- SAA1 (serum amyloid A1)
- CXCR4 (C-X-C motif chemokine receptor 4)
- MYD88 (MYD88 innate immune signal transduction adaptor)
- SAA2 (serum amyloid A2)

Term: plasma protein metabolism disease
An inherited metabolic disorder that involves plasma protein metabolism malfunction.
Identifier: DOID:2345
Parent terms: is a inherited metabolic disorder
Child terms with annotated genes: alpha 1-antitrypsin deficiency (1); macroglobulinemia (5)
